microRNA set: nitric oxide metabolic process (GO:0046209)
Species: Mus musculus
Database: miEAA, GO Annotations indirect mature

microRNAs (10):
- mmu-miR-124-3p
- mmu-miR-329-3p
- mmu-miR-362-3p
- mmu-miR-466f-3p
- mmu-miR-466q
- mmu-miR-467f
- mmu-miR-501-3p
- mmu-miR-5627-5p
- mmu-miR-669c-3p
- mmu-miR-7017-5p
